ARHGEF3
Homo sapiens, Harmonizome dataset Pathway Commons Protein-Protein Interactions

Rho guanine nucleotide exchange factor (GEF) 3. Rho-like GTPases are involved in a variety of cellular processes, and they are activated by binding GTP and inactivated by conversion of GTP to GDP by their intrinsic GTPase activity. Guanine nucleotide exchange factors (GEFs) accelerate the GTPase activity of Rho GTPases by catalyzing their release of bound GDP. This gene encodes a guanine nucleotide exchange factor, which specifically activates two members of the Rho GTPase family: RHOA and RHOB, both of which have a role in bone cell biology. It has been identified that genetic variation in this gene plays a role in the determination of bone mineral density (BMD), indicating the implication of this gene in postmenopausal osteoporosis. Alternatively spliced transcript variants encoding different isoforms have been found for this gene. [provided by RefSeq, Jul 2008] (NCBI Entrez Gene Database, 50650)

Link: http://www.ncbi.nlm.nih.gov/gene/50650
Set type: interacting protein
Association: protein-protein associations from low-throughput or high-throughput protein-protein interaction data
Measurement: association by data aggregation

Genes (22):
- CDC42 (cell division cycle 42)
- RAC1 (Rac family small GTPase 1)
- RAC2 (Rac family small GTPase 2)
- RAC3 (Rac family small GTPase 3)
- RHOA (ras homolog family member A)
- RHOB (ras homolog family member B)
- RHOBTB1 (Rho related BTB domain containing 1)
- RHOBTB2 (Rho related BTB domain containing 2)
- RHOC (ras homolog family member C)
- RHOD (ras homolog family member D)
- RHOF (ras homolog family member F, filopodia associated)
- RHOG (ras homolog family member G)
- RHOH (ras homolog family member H)
- RHOJ (ras homolog family member J)
- RHOQ (ras homolog family member Q)
- RHOT1 (ras homolog family member T1)
- RHOT2 (ras homolog family member T2)
- RHOU (ras homolog family member U)
- RHOV (ras homolog family member V)
- SUMO2 (small ubiquitin like modifier 2)
- SUMO4 (small ubiquitin like modifier 4)
- UBC (ubiquitin C)
